Organism: Homo sapiens
Source: Enrichr library Rummagene signatures
Set type: gene sets mined from supplementary tables of open-access papers
Resource: https://rummagene.com/

Labelled up (189):
NIBAN1, SFTPD, SPRR2E, TMEM186, SPRR2B, MGARP, HIC2, SPHK1, BMP8A, CRLF1, DSCAM, CIRSR, DAZ4, VANGL2, CAMKK1, SPRR2D, NFKB2, TGIF1, A4GALT, S100A8, SH3BGRL2, BSND, SLC6A6, KRT23, SGPL1,
PSCA, HMCES, TLCD4, TMCC3, CDKN2A, DAZ2, SAA1, PTGDR2, TTLL1, LAMC2, JUNB, TMEM40, MPP2, HOXB5, SEC14L2, FKBP8, BMP8B, PON1, CARD19, TNFRSF12A, CXCL1, FXYD4, MYO5B, GIPC1, ILRUN,
PDK3, MLLT1, CXCL3, HLA-DQB2, PDZD11, IFIT1B, GPX8, KCNH3, CPNE6, RIMKLB, GAK, CXCL2, KLF10, ADGRG1, BCAS2, KCTD9, FBXL15, SPRR2F, LGMN, HOXB3, ADORA2B, ARRDC4, GGA1, ST6GALNAC6, GDE1,
MAN2B2, RNF19B, GDPD2, ING2, MVP, TJP3, RBM4, NFIL3, BACE2, IFIT1, PYGL, SPRR2A, PLSCR1, DAGLB, NOL12, HBEGF, HLA-DQB1, PFDN2, FLT1, ZNF746, TACSTD2, VILL, CALCA, KLF6, RAB3IP,
SYT17, SPRR2G, HCN2, IL1R1, DUSP10, GUSB, UBE2R2, SOCS6, TRAF3, CXCL16, PAK1, RUNDC3A, CTNS, SUSD4, TOR3A, SLC44A1, MSR1, DAZL, PLAGL1, PSMD7, KCNQ1, NIN, RASD1, SAA2, PACSIN3,
PLAT, ARG1, MYCN, ABCA7, LYPD1, PARM1, DAZ1, ZBTB21, PRSS37, DAZ3, CPE, PPP1R3F, WFDC12, MICU1, CXCL6, VAMP5, PLK2, MAL2, PDE10A, FXR2, ALDOC, DUSP8, SLC39A8, ELL, DHCR24,
METRNL, PON2, RNF41, LSS, FBXO6, GSDMC, CD55, ANGPTL1, APOC2, RASSF1, KCNK5, PTPRJ, CXCL5, HIF3A, SYT8, MPZL2, LRG1, TESC, VAT1, EDN1, SPINK4, GLDC, DUSP1, EFNB2, TMPRSS4,
ATF3, CDKN2B, RASAL3, TPD52L3, TPRN, NEU1, CLMN, GCH1, GPD2, DHCR7, SUCO, ADAM10, HCK, ANXA13

Gene set: PMC8519939-41525 2021 248 MOESM5 ESM.xlsx-AKT UP MTOR DN V1 UP-Ensemble Gene ID
Study: PMC8519939
